cellular response to copper ion (GO:0071280)
Rattus norvegicus, miEAA, GO Annotations indirect mature

microRNAs (2):
rno-miR-195-5p, rno-miR-30a-5p
